Gene list: GOBP_MESODERMAL_CELL_FATE_SPECIFICATION
Species: Mus musculus
Database: MSigDB 2026.2.Mm, GO biological process
Description: mesodermal cell fate specification
Exact source: GO:0007501

Members (11):
- Pax2 (paired box 2)
- Sfrp2 (secreted frizzled-related protein 2)
- Hoxa11 (homeobox A11)
- Dkk1 (dickkopf WNT signaling pathway inhibitor 1)
- Fgfr1 (fibroblast growth factor receptor 1)
- Six2 (sine oculis-related homeobox 2)
- Wnt3a (WNT family member 3A)
- Eya1 (EYA transcriptional coactivator and phosphatase 1)
- Nodal (nodal growth differentiation factor)
- Bmpr1a (bone morphogenetic protein receptor, type 1A)
- Mesp1 (mesoderm posterior 1)
